Organism: Homo sapiens
Source: Enrichr library GeDiPNet 2023
Set type: genes associated with a disease
Resource: http://gedipnet.bicnirrh.res.in/

Genes (12):
ADA, ARHGDIA, LAMB2, NPHS1, NUP107, NUP93, OSGEP, PLCE1, SGPL1, TP53RK, WDR73, WT1

Set: Mesangial Sclerosis
